Organism: Homo sapiens
Source: Harmonizome dataset Pathway Commons Protein-Protein Interactions
Set type: interacting protein
Association: protein-protein associations from low-throughput or high-throughput protein-protein interaction data
Measurement: association by data aggregation

Genes (16):
CCDC33, UBC, CEP43, HNF4A, TLN2, VCL, PPP2R1A, PPP2CB, CTNNA1, SHCBP1, PAWR, IKBKB, TES, CCDC85C, SAPCD2, PPP2CA

Gene set: PPP2R3C
protein phosphatase 2, regulatory subunit B'', gamma. This gene encodes a regulatory subunit of the serine/threonine phosphatase, protein phosphatase 2. This protein is localized to both nuclear and cytoplasmic regions depending on cell cycle phase. Homozygous conditional knockout mice for this gene exhibit reduced numbers and impaired proliferation of immune system B cells. This protein may regulate the expression of the P-glycoprotein ATP-binding cassette transporter through its phosphatase activity. Alternative splicing results in multiple transcript variants. [provided by RefSeq, Feb 2015] (NCBI Entrez Gene Database, 55012)
Link: http://www.ncbi.nlm.nih.gov/gene/55012
